Organism: Canis lupus familiaris
Source: Gene Ontology annotations
Aspect: biological process
Evidence codes: IEA electronic annotation; ISS sequence or structural similarity

Genes annotated directly (1):
- TIMP1 (TIMP metallopeptidase inhibitor 1): involved in, IEA; ISS

Genes annotated directly: involved in, IEA (9):
- MMP3 (matrix metallopeptidase 3 (stromelysin 1, progelatinase))
- CERS1 (ceramide synthase 1)
- MMP2 (matrix metallopeptidase 2)
- OPN5 (opsin 5)
- OPN1SW (opsin 1, short wave sensitive)
- MMP9 (matrix metallopeptidase 9)
- MMP1 (matrix metallopeptidase 1)
- PPID (peptidylprolyl isomerase D)
- OPN3 (opsin 3)

GO term: cellular response to UV-A
Any process that results in a change in state or activity of a cell (in terms of movement, secretion, enzyme production, gene expression, etc.) as a result of a UV-A radiation stimulus. UV-A radiation (UV-A light) spans the wavelengths 315 to 400 nm.
Identifier: GO:0071492
Synonyms: cellular response to UV-A light stimulus; cellular response to UV-A radiation stimulus; cellular response to UVA light stimulus; cellular response to UVA radiation stimulus
Parent terms: is a cellular response to UV; is a response to UV-A
